GO term: positive regulation of amyloid-beta formation
Species: Drosophila melanogaster
Database: Gene Ontology annotations
Description: Any process that activates or increases the frequency, rate or extent of amyloid-beta formation.
Identifier: GO:1902004
Synonyms: positive regulation of beta-amyloid formation; up regulation of beta-amyloid formation; up-regulation of beta-amyloid formation; upregulation of beta-amyloid formation
Parent terms: is a regulation of amyloid-beta formation; is a positive regulation of amyloid precursor protein catabolic process
Regulates: positively regulates amyloid-beta formation
Aspect: biological process
Evidence codes: IBA biological aspect of ancestor

Genes annotated directly (1):
- pigeon (pigeon): involved in, IBA
